GO term: protein lipoylation
Species: Aspergillus nidulans FGSC A4
Database: Gene Ontology annotations
Description: The lipoylation of peptidyl-lysine to form peptidyl-N6-lipoyl-L-lysine.
Identifier: GO:0009249
Synonyms: peptidyl-lysine lipoylation; protein-lipoic acid cofactor linkage
Parent terms: is a peptidyl-lysine modification; is a protein maturation
Aspect: biological process
Evidence codes: IEA electronic annotation

Genes annotated directly: involved in, IEA (4):
- ANIA_01074 (glycine decarboxylase subunit H)
- ANIA_04781 (lipoyl(octanoyl) transferase LIP2)
- AN9486
- ANIA_05732 (putative lipoate--protein ligase)
